negative regulation of lipid metabolic process
Homo sapiens, Harmonizome dataset GO Biological Process Annotations 2025

Any process that stops, prevents, or reduces the frequency, rate or extent of the chemical reactions and pathways involving lipids. (Gene Ontology, GO_0045833)

Link: http://amigo.geneontology.org/amigo/term/GO:0045833
Set type: biological process
Association: gene-biological process associations from curated gene annotations
Measurement: association by literature curation

Genes (34):
ABCA2, ADRA2A, ALK, APOA2, APOC1, APOC2, APOC3, APOD, APOE, ASXL3, BSCL2, CCDC3, CEACAM1, CIDEA, CIDEC, ENDOU, GPER1, HCAR2, IL1B, INS, NCOR1, PDE3B, PRKAA1, SLC22A13, SREBF1,
TNF, UGT1A1, UGT1A10, UGT1A3, UGT1A4, UGT1A6, UGT1A7, UGT1A8, UGT1A9
